Gene set: Mouse 116 Pvalb
Species: Mus musculus
Database: Enrichr library Allen Brain Atlas 10x scRNA 2021
Set type: marker genes of a cell type
Resource: https://portal.brain-map.org/

Up-regulated or higher (21):
- Ndufa11 (NADH:ubiquinone oxidoreductase subunit A11)
- Fmc1 (formation of mitochondrial complex V assembly factor 1)
- Rims4 (regulating synaptic membrane exocytosis 4)
- Ppp1cc (protein phosphatase 1 catalytic subunit gamma)
- Slc25a5 (solute carrier family 25 (mitochondrial carrier, adenine nucleotide translocator), member 5)
- Fez1 (fasciculation and elongation protein zeta 1)
- Slc38a2 (solute carrier family 38, member 2)
- Daam1 (dishevelled associated activator of morphogenesis 1)
- Gpr176 (G protein-coupled receptor 176)
- Rnd2 (Rho family GTPase 2)
- Man2a2 (mannosidase 2, alpha 2)
- Dusp26 (dual specificity phosphatase 26)
- Ndufa12 (NADH:ubiquinone oxidoreductase subunit A12)
- Mrpl12 (mitochondrial ribosomal protein L12)
- Uqcrb (ubiquinol-cytochrome c reductase binding protein)
- Pals2 (protein associated with LIN7 2, MAGUK family member)
- Ldhb (lactate dehydrogenase B)
- Adcyap1r1 (adenylate cyclase activating polypeptide 1 receptor 1)
- Gab2 (growth factor receptor bound protein 2-associated protein 2)
- Gsdme (gasdermin E)
- Fkbp3 (FK506 binding protein 3)

Down-regulated or lower (17):
Arpp21 Cacna2d3 Cdh2 Cdk14 Csmd2 Cttnbp2 Ctxn1 Lingo2 Msra Pcsk2 Pde1a Plppr4 Ralyl Rbfox3 Ryr2 Sez6l Gda
